CBX7 (chromobox 7)
Homo sapiens, TFLink, small- and large-scale evidence

Targets (807):
ABCC10 ABCC3 ABCD3 ABHD12 ABHD12B ABHD17B ACIN1 ACTR3 ACTR5 ADAMTSL4 ADGRV1 ADPRS ADRA1A AFAP1 AIP AJUBA AKAP17A AKAP3 ALG14 AMPD3 ANGPTL4 ANKHD1 ANKHD1-EIF4EBP3 ANKRD36B ANXA11
AP2S1 AP3D1 AP3S1 AP3S2 AP4B1 APEX1 APOM APPL2 AREL1 ARGLU1 ARHGAP27 ARID1A ARIH2 ARL14EP ARMC10 ARMH1 ARMH3 ASDURF ASNSD1 ATF3 ATG12 ATG4A ATP5F1A ATP6V0A1 ATP6V0D1
ATP6V1A ATP6V1C1 ATXN7 ATXN7L1 ATXN7L3B B4GALT7 B4GAT1 BAG3 BAG6 BAMBI BANP BARHL1 BAZ1B BBX BCL11B BCL2L1 BDH1 BEND3 BLOC1S3 BMERB1 BMI1 BMP3 BMP4 BMPR1B BNIP2
BNIP3L BORCS7 BORCS7-ASMT BPHL BRF1 BRSK2 BTBD6 BZW1 C14orf119 C14orf39 C19orf47 C1orf74 C1QTNF1 C1QTNF6 C6orf132 C6orf141 C6orf62 C8orf76 C9 C9orf85 CAB39 CACNA1C CALM1 CALM2 CALM3
CAMK2B CAPG CASP3 CBX2 CCDC107 CCDC159 CCDC163 CCDC9 CCDC90B CCL26 CCNA1 CCNC CCNE1 CCNI CD55 CD70 CDC27 CDC42EP5 CDH1 CDHR3 CDK1 CDK12 CDK5RAP3 CDK8 CDKN2A
CDRT4 CELF2 CENPU CFAP20 CFAP410 CFAP99 CFL1 CGN CHD4 CHD7 CHEK2 CHKB CHKB-CPT1B CHORDC1 CHP1 CHPT1 CHRD CHRNE CHURC1 CHURC1-FNTB CIB1 CIMAP3 CITED1 CLIC1 CLIP1
CLIP3 CLN8 CNOT1 CNOT3 CNTD1 COA3 COG3 COL19A1 COL25A1 COMMD2 COPG2 COPS5 COPS7A COPZ2 COX7A2 CPAMD8 CPT1C CREB1 CREB5 CREBBP CRISPLD2 CSGALNACT1 CSNK1G1 CSNK1G3 CSPP1
CTIF CTXND1 CXCL2 CYP26B1 CYP27A1 CYP2R1 DAB2 DACH1 DAXX DCLRE1A DCLRE1B DCP1A DENND4A DEPDC1B DGKI DISP1 DLGAP1 DLX1 DLX2 DLX6 DMRTA2 DNAJC19 DNAJC22 DOK1 DONSON
DPEP1 DPP9 DPYS DRC4 DSTYK DTNA DYRK1A E2F6 EBPL ECH1 EDEM2 EEF1AKMT2 EEF1B2 EFEMP1 EFEMP2 EFHD1 EFNA3 EGLN2 EIF2AK3 ELAVL1 ELMOD2 ELOVL7 EMX1 EN1 ENDOG
ENKUR ENOSF1 ENTREP2 EPHA3 ERC1 ERCC4 ERG ERI1 EVX2 EXD1 EXOC4 EXPH5 EXTL3 FAF2 FAM107B FAM135A FAM161B FAM216A FAM228B FAM47E FBRS FBXL18 FBXO15 FCF1 FGF1
FHL2 FITM2 FMC1 FMO4 FOXA1 FOXC2 FOXG1 FOXI3 FOXO3 FRMD4A FUS FZR1 GABRA6 GABRB2 GAR1 GAS7 GATA3 GATAD1 GBA1 GCFC2 GCSH GFI1 GFPT2 GLB1L3 GMCL1
GMEB1 GNA11 GNAI2 GNAO1 GNAS GNAT1 GNB5 GOSR2 GPAM GPI GPN3 GPR85 GPRASP3 GPX8 GRAMD1A GRHL2 GRINA GSDMD GSK3B GSTCD GTF2F2 GTF2H4 GYS1 H3-3A HACD3
HAUS1 HDAC5 HDAC9 HEY1 HIVEP3 HLA-C HLF HOXA2 HOXB3 HOXB7 HOXB8 HOXC12 HPGD HSCB HSPBAP1 IDH3B IER3IP1 IFI6 IFT140 IFT38 IFT70A IFTAP IGDCC4 IGF2BP1 IGF2BP3
IGFBP5 IGFBP6 IGHMBP2 IGSF10 IGSF9B IL17D INO80B INO80B-WBP1 INTS10 INTS12 IQGAP2 IQUB IREB2 ITGA3 ITGB5 ITM2B ITPR2 KANSL3 KCTD1 KCTD10 KCTD9 KIAA0319L KIAA1586 KIAA2012 KIF9
KLHL18 KLHL20 KLHL7 KLHL8 KLRG1 KRR1 KRT8 KYAT1 LGALS8 LGI3 LGI4 LHPP LHX1 LHX6 LHX8 LIMD2 LIN28B LMAN2 LMTK2 LOC102723971 LOXL3 LPIN3 LRCH3 LRRC43 LRRC8A
LRTOMT LSG1 LSM4 LSM8 LUC7L2 LYN LYST M6PR MACF1 MAIP1 MAP1LC3A MAPK10 MAPK11 MAPK3 MAPK8IP3 MAPRE1 MARK2 MAST2 MAST4 MAZ MB MBD1 MBD2 MBOAT7 MCM2
MCOLN1 MCRIP2 MDM4 MECOM MED11 MED20 MEGF8 MEPCE METTL2B MFAP3L MGAT4A MIA2 MICU1 MINDY3 MIPOL1 MIR1915HG MIR9-1HG MLEC MLH3 MMACHC MMP19 MMP24 MOB3A MPLKIP MPP1
MRNIP MRPL51 MRPS18A MSH5 MSTO1 MT-CYB MT-ND1 MT-ND4 MT-ND4L MT-ND6 MTF1 MTF2 MTHFD2L MTMR4 MTTP MX1 MXI1 MYH11 MYO9B NAA16 NAA35 NAA50 NASP NAT16 NCAPD2
NCBP3 NDST1 NDUFA9 NDUFB10 NDUFS1 NECAP1 NEK3 NEUROG2 NGDN NGFR NHLH2 NHLRC2 NIPAL1 NIT1 NKX2-4 NKX2-6 NKX6-1 NME1 NME2 NMNAT1 NR1H2 NR2F1 NR5A2 NRN1 NSUN4
NT5DC4 NUBP2 NUMA1 NUP42 NXF1 OBI1 OLIG3 ORC3 OSGEP OTX1 P2RX2 PAAF1 PABPC4 PAFAH1B2 PALM2AKAP2 PANK3 PAPLN PAQR3 PARP10 PAX5 PAX6 PAX7 PAX9 PCCA PCDH10
PCDH19 PCYT1A PDE12 PDE4C PDGFRL PDLIM1 PDS5A PDZD8 PER1 PEX1 PEX2 PFKFB2 PGLS PHETA1 PHF11 PHF14 PHLDB1 PHOX2B PIAS4 PIGL PIK3C3 PIK3R2 PIMREG PIP4K2C PITPNM3
PKIA PLP1 PLPP6 PLXNA4 PNPO POLG POLH POLR1G POLR2B POM121 POT1 POU2F2 POU4F1 PPP1R13L PPP1R9A PRELID3B PREX2 PRKCI PRLR PRP4K PRPF40B PRPF8 PRR15 PSIP1 PSMA1
PSMC4 PSMD14 PSME3IP1 PSORS1C1 PTMS PTPRK PTPRZ1 QRICH1 RAB11A RAB27A RAB29 RAB43 RAB8A RABEP2 RABL3 RAD23A RAD51AP2 RAD51B RAET1L RARS2 RBCK1 RBFOX2 RBM17 RCC1 RESF1
RFX2 RHBDL3 RHOF RIMOC1 RINT1 RLF RLIG1 RNF13 RNF19B RNF220 RNF6 ROBO3 RORB RPGRIP1L RPL11 RPL22L1 RPL26L1 RPL28 RPS15 RPS25 RPS4X RPS6 RPUSD3 RRP15 RSRP1
RTF1 RUBCN RUNX3 RUVBL1 SATB2 SAV1 SC5D SDC2 SEC16B SEC23IP SENP5 SEPHS2 SEPTIN11 SERTAD1 SETMAR SF3B6 SFPQ SFRP1 SFRP2 SGMS1 SH2B1 SH2D6 SHANK2 SHISA5 SHMT1
SIRT1 SKI SKOR2 SLC12A4 SLC15A1 SLC15A4 SLC16A10 SLC25A20 SLC25A3 SLC25A35 SLC25A46 SLC2A3 SLC3A2 SLC44A2 SLC7A2 SLC8A2 SLFN13 SLN SMARCC2 SMCO1 SMYD4 SNAP23 SNCA SNRNP70 SNX31
SOD1 SOWAHA SOX2 SOX3 SPAG17 SPAG7 SPATS2 SPINT2 SPRY1 SPSB3 SREK1 SSBP1 STAM2 STIMATE STIMATE-MUSTN1 STING1 STK11 STK3 STMND1 STON2 SUB1 SUCLG1 SUGCT SULF2 SULT1B1
SUZ12 SVIL SYPL2 SYT1 TAF1 TAF3 TAL1 TANC2 TBC1D19 TBR1 TBX20 TENT4A TEX2 TEX30 TFAP2A TFG TGFBI TGOLN2 THBS4 THNSL1 TIMM21 TLCD2 TLE2 TLK2 TLX2
TMED9 TMEFF2 TMEM115 TMEM150C TMEM170A TMEM176A TMEM178A TMEM184B TMEM232 TMEM259 TMEM42 TMOD1 TMTC1 TNNT1 TNPO1 TNPO2 TNRC6B TOMM40 TOMM40L TP53RK TPD52 TPR TPRA1 TRABD TRAPPC14
TRAPPC4 TRAPPC6A TRBV13 TRIM36 TRIM54 TRIO TRIOBP TRIP11 TRPC6 TSEN34 TSLIG3B TTC23 TTLL1 TUBA1B TXNIP TXNRD1 TYW5 U2AF2 UBC UBE2Q1 UBE2V1 UBE2Z UBE3B UBE4A UBXN1
UBXN6 UFC1 UGGT2 UNC5CL UNC80 URGCP UTP3 VARS2 VGLL2 VKORC1 VMP1 VSNL1 WDR59 WDR74 WDR91 WIF1 WRAP73 XPO4 XPO5 YIPF6 YOD1 ZBTB17 ZBTB24 ZBTB3 ZBTB37
ZC3H13 ZCWPW1 ZDBF2 ZFAND2A ZFYVE28 ZIC2 ZIC4 ZNF106 ZNF114 ZNF140 ZNF213 ZNF3 ZNF350 ZNF385D ZNF438 ZNF439 ZNF451 ZNF490 ZNF554 ZNF569 ZNF570 ZNF585B ZNF598 ZNF608 ZNF682
ZNF701 ZNF786 ZNF805 ZNF843 ZNHIT2 ZNHIT3 ZRSR2
